# positive regulation of ATPase activity

Organism: Homo sapiens
Source: miEAA, miRPathDB GO Biological process mature

microRNAs (1):
hsa-miR-6826-5p
